Transcription factor: TFDP1 (transcription factor Dp-1) (part 1 of 2)
Species: Homo sapiens
Database: TFLink, small- and large-scale evidence

Targets (8423):
VGLL4 FANCG SMYD4 SF3B1 URB1 CDKL2 TATDN3 MGAT4B EEF1AKMT4 CNEP1R1 PKN1 MANEA SCO2 INSRR ANAPC13 MRPS35 CPSF6 PSMD11 SAMD9L COPS7A CLEC16A OSTC LRRIQ3 C3orf18 RALGAPB
ZNF584 DIAPH3 PDXK CLK1 ARFGEF2 NT5DC3 ITPRID2 FOXJ2 NOX5 ZNF467 RO60 FBXL7 TCTN2 EPB41L3 LONP2 SMPD2 RPLP2 POLR3E BSDC1 GNPDA1 CDNF NAGLU ZNF33B NUB1 DMGDH
EEFSEC ENOSF1 ZNF7 KSR2 FOXA2 DDIT4 PCYOX1L H3C1 TM7SF3 MUC20 H2AC11 MARCHF6 TYW1 EXOC4 ITPR1 ZNF638 VPS72 INCA1 KANK1 KIFAP3 RPGRIP1L MUS81 PCNX3 SMARCAD1 DPY19L3
SELPLG EIF1 SVIP WDFY2 LRRC75A ZNHIT3 VIM ISLR2 MRPS18A SETX ASH1L CCDC192 GADD45A TMED1 SEPTIN2 TOB2 LDAH NDUFV1 ZBTB45 MTA3 TOMM40 ZNF786 SHMT2 INTS3 THAP8
WDR37 CPQ POU4F1 DLST SNX25 PELP1 ELAPOR2 ZNF45 TFAP4 HSF4 AURKB RPL17 LTA4H CCDC124 CLCN5 IFT56 SRRM3 TTC13 ATP6V1E2 MSL2 RHNO1 DYNLT3 SLC29A1 BAG2 MRPL27
CACUL1 NUP50 TAF1C TUBG1 ARHGDIB EIF2AK2 MAPKAPK3 CCNE2 TMEM63A ZBED6 MTO1 RCL1 FGFRL1 PLEKHA7 ROR2 ESAM CHMP4A UBE2A LRRC63 COX16 SEC22C PDXP DZANK1 SQSTM1 MBD2
ABCB6 C6orf62 HSPA12A WDPCP ESRRA DGAT2 NT5C3A RNF40 ZNF614 C20orf96 MRPS2 MEX3A FAM3C QRICH1 LMO7 GSTP1 FBXO45 DOCK5 ANGEL2 PIBF1 RBIS SLC25A24 FBXL17 ATP6V1C1 ABLIM2
ADAM17 FNIP1 ZSCAN32 RAB11FIP3 DDOST ZFP69B SCAF4 SIVA1 FANCC TJAP1 FAM168B UBR5 RPL39 NUMA1 GET3 SCAMP1 SAT1 TEX264 TULP2 DRC9 RFX1 RAI1 EXOC3L1 FYCO1 GUCY1B1
AURKA KCNH1 CHAF1A ALAD EIF4H HMGN5 SEC63 TMEM168 IL5 BCDIN3D CCNO TDRKH ATP5MG BAG3 ILK POGLUT1 OTOP2 ZBTB43 KDM8 BHLHE40 DUSP11 TUT7 OTUD5 USP34 ZNF609
ANKH CIRBP IFT27 KRT19 TPD52 TRIP13 C2CD5 CXCR4 SPTBN4 GABPB2 SLC44A2 GAREM1 RABEP2 SIRAL1 EIF3H DEPDC5 FMNL1 HSD3B7 GNPAT NAT10 TSNARE1 POMT2 ZMYM6 TTC14 G2E3
R3HDM2 CIDEB ARHGAP19 NELFA SEPHS1 KRT8 RFC4 ZNF696 VMA22 NAT14 IRF3 B4GALT7 ZNF426 ELMOD2 RAB36 BTF3L4 UBE2S HDIP1 ZNF787 CNOT6L ZCCHC7 H2AC12 MBD1 H2AC20 ZNF669
FPGT PPP1R3D TDP2 SPATC1L CCSAP ELP6 DYNC2H1 ANKZF1 RC3H1 POC1B RGS20 NHLRC3 FMR1 HOMER1 DPH6 LYN RCE1 TMEM128 CHD9 KLRG1 TTC4 ZNF701 PTPN12 GRPR FBXO24
CHST12 CHCHD10 ACCS TRAPPC1 SNRPD1 RNF170 KBTBD4 SHC1 SRRM2 CDKN1A TBX6 CHTF18 SRSF6 MIA3 NOL8 TTPA CFAP298 ZNF317 AHCY PPP1R15B MGAT5 NCOA5 DAZAP2 GLB1L3 SOCS5
MYO3A DNAI4 SLC9A8 SSNA1 SIRT7 ATXN7L3B EGLN2 SPHK2 MDH1 NHLRC2 PAXBP1 ZNF789 KLF6 DUS3L SCLT1 OTULIN CDC42SE1 UBAC2 GAA MDFIC B2M PDE4A RSPRY1 EXOSC9 C4orf36
SF3B6 DR1 SNN AHCYL1 CORO1C RHPN1 PARP2 CDC25B NANOS1 FRMD8 ZNF778 FH KIF2A PPIH SDF4 CCDC15 GUSB TMCC1 TGFBR1 ANKHD1 MAPK10 MAGIX ZNF311 TMEM107 MAP3K20
NVL ERLEC1 PITRM1 ECH1 GDA ABCB8 ZMAT5 IRX5 NAA20 DSTYK SPEF2 SETD5 STARD5 UBE4A WIPI1 SREK1 CFAP65 CTC1 DCAKD ABHD2 ZCWPW2 STAU2 TTC21B KCTD15 ACAP3
CASP7 TOMM20 MASTL TENT5C SYTL4 PGP DNMT1 C2 WDR77 UBE2W PHTF2 NME4 TSPAN5 NSUN2 ARHGAP28 HSD17B12 NEK8 SLC34A1 OPLAH VPS35L PIM1 PIGL PHF5A LAMTOR1 COXFA4
HEATR5A DENND6B ZNF682 PPP1R14B USP42 VIRMA CBX5 RESF1 PLPPR3 STAG1 CARM1 TRIM14 HNRNPUL2 MISO1 DAP SCN1B ECI1 ACBD6 RPL23A GTPBP4 FZD6 ADGRB1 H2AC6 MFSD12 NGRN
HSPBP1 TRIM24 KANK3 ARL15 CCDC14 ERC1 ZNF143 PCID2 TMEM141 ZMYND19 GALNT4 SMIM30 RABGGTB FEZ1 ETFBKMT GFM1 ICAM5 BTD PPP4C PITPNC1 GRAMD1C LRP5L TEAD1 ASPM ZNF256
LCMT1 YIPF5 USP28 ST3GAL2 HOXA9 BAP18 UBA2 H2BC14 DUSP10 SP9 RING1 UCHL3 TAP1 CDC42BPA HS1BP3 CSRNP2 STARD3 RBM23 AP2S1 ATG7 DMKN TLE4 NHSL3 PAK6 ACTN4
ZNF417 ATP6V1A RAB39A LYAR HLF CCDC83 PRMT2IP LIG1 UPF2 PUM2 RPA3 DDA1 GOLGA3 PPP1R12C TPR WRAP53 ZFYVE21 HINFP SPOCD1 AIFM1 VAMP8 DHTKD1 TRMT61B STRAP UPF1
NKX3-2 WWP2 RHOB PTGS2 UBR1 STARD3NL PIPOX CMPK1 RMND5B NICN1 GOLGA4 CFAP97 CPS1 ZNF410 HNRNPK SLC2A4 WASHC5 EIF1AD CUEDC1 PTTG1 SUCLA2 C19orf84 RAD23A TAS1R1 MORC1
IQSEC1 PKIB TEX14 SLC7A5 POLD3 DELE1 PRSS12 C21orf58 ZNF33A TOP2B DET1 PPP1R3F ZDHHC8 ARFGAP3 MFN2 PRORP NUDT8 POM121 TXNDC5 TMEM87A TM4SF5 KHDRBS2 PLK4 CFAP263 CDK2AP2
MRPL13 ZNF524 LIG3 HELLS STIM2 MSH6 SRSF5 TOPBP1 TRAPPC4 IFT22 MYOM3 ZNF74 STYX UBR3 PHF7 CTDSPL2 HSPD1 KMT5C KCNJ6 SELENOV PLEKHG2 TCP11L1 TNIP1 HOOK3 CCDC78
ID3 INAFM2 GLA PRSS50 INTS7 CKS2 PLCG1 KCNH4 THTPA DDIAS TMEM50B DECR2 PTPA CEP41 SCAI NFE2L1 SMIM12 RNF41 BIRC5 GPR151 GMCL1 MLF1 SESN2 WDR27 LUZP1
ANGPTL6 RANBP10 SYDE2 ALG3 DGKE ERG28 ADORA2B SYCN YDJC TBX10 UBE2G1 RBFA MED10 ADCY7 LSM3 BSG NDE1 MPV17L2 LRRC57 UQCR10 CELSR3 OSTM1 SPHK1 DAG1 KLHDC3
CNIH2 RBBP4 HIGD2B MET RNASEH2C SMUG1 ETAA1 AP3B1 C19orf44 KIAA0753 MRPL4 INO80B-WBP1 ERCC1 ANKS1A C1GALT1C1 SELENOH PANK2 NLGN1 RPL36 PPM1L ZNF282 CCDC117 GH1 TXNRD2 GTF2H5
EXOC8 XYLB PTP4A2 C1D MEI1 LRRC46 YWHAZ USP9X PRDM5 SUMO2 NEK3 PCCB BBLN ACTR5 RPA2 NR2C1 SEC24A RBM45 TIMM29 DDX56 ELP1 RNF31 APOBEC3B AGO2 TAFA5
LYPLAL1 SLC46A3 KDM3A IRF2BP1 GPX2 FIRRM SBK1 PDCD5 TGOLN2 DNAJA1 CREM ATG14 ZNF655 CLDND1 PRDX2 TMEM126B RIOK1 APBB2 METTL25 TMEM205 POLR2I C11orf98 ESYT1 ALMS1 MAP2K7
SLC38A10 ZNF691 TMEM45A DDX41 TUBG2 SRP9 APPL1 BRD9 PFN1 TEX261 PHGDH EML2 CYCS CTSA ULK3 EXD1 CTSV IPO5 PRKACA H1-10 WDR7 PMM2 DNM1L EEF1D POLR2B
TENT5B ZNF90 FAM171A2 TRMT10B DDX50 FOXP4 CCDC106 PPP1CC HECTD1 SUPT6H DNAJB4 ZNF487 DNM2 GARRE1 TYW1B CLYBL RPS21 SNF8 SSB TRAPPC2 OPN3 TRPC4AP TPRG1L POLR1F CAND1
ZNF44 IDH2 GFI1 CLPTM1L RTL8A MMS22L RIF1 MKLN1 GGA2 NUTM1 SLC35G1 ATF6B AQP8 BET1 UHRF2 URM1 COQ6 LRIG1 INTS5 G6PD NLRP14 DVL1 RAP1B PSMA2 DAPK3
KNL1 BOP1 CFAP184 FOXM1 CHKA LSM14B AHNAK CALCOCO1 LRP8 IFT38 ICE2 FKBP3 CD72 PRICKLE3 ZNF443 RBSN SPR NRBP1 UBE2N ZFP1 TEX2 PGK1 ST6GALNAC1 HOXB6 ANKRD16
TXNDC9 ZBTB20 MTAP COQ8A CDKL5 RAD21 ATP5F1D HMGN2 REEP1 RHOBTB3 IKBKG TM2D2 GTPBP2 OVCA2 RNF130 KLHL22 SACK1E EBF4 DNM1 PEX13 NUP85 SEMA6A NCBP2AS2 ZNF629 C19orf25
SLC25A4 HRH2 TCEANC2 IGLJ4 ERMP1 TMEM134 ALKBH7 SGO1 SMAD2 RPL36A RRP1 TMEM131L DENND5A PRUNE1 MATN1 KIF21B EFCAB6 PDIA6 C4orf33 CEMIP SOCS4 P4HB EEPD1 NAIF1 ATP6AP1L
OSBPL5 MLLT1 RAB7A PTER GRWD1 SCO1 ANLN RAN GTF2IRD2B ACTL6A ARSG CALCOCO2 CCNI SLC25A12 AK1 NDRG2 ZCCHC2 TSC22D3 SETD3 BCAR3 NBPF3 SP5 DOP1A CHTOP DGCR8
ZNF703 POC1B-GALNT4 LETM2 RPS18 LMF2 SMTN IRS2 EHMT1 RPS3A SLC7A7 TICAM1 CARD19 SAFB API5 TSPAN31 NRXN2 NCAPG RAP2B SLC38A1 MALT1 EPOP SLC25A11 SEMA4B DNAAF5 KCTD2
PDSS1 PLEKHG5 IL4I1 CLN3 MYO18A NEURL4 AFAP1L2 PAQR4 CS MRM2 CCNC ZBTB32 SPATA33 IMPDH2 BTBD19 SESN3 ACADVL NR2C2 RP2 SYCE2 MRFAP1 PIEZO2 RETREG3 DNAJC13 STRADB
ARMC3 ADCK5 POLDIP2 MAP2K3 ABCB10 DCAF1 FGD4 LLGL2 PLEKHM2 KLHL7 RHBDD1 TMPRSS4 ZCCHC4 PTPN13 PPA2 ZNF865 MYT1 FHOD1 TMEM129 CEP76 PTPDC1 SLC30A1 SLC25A25 TCERG1 TBCE
RAB3IL1 IPPK BORCS8 UBXN10 MAPK3 SIRT5 RBM39 SHOC2 ZNF174 TSC22D1 IPO7 ZBED8 RNF11 APPBP2 ASF1A ZNF846 PM20D2 SNAP29 ZNF346 UTP20 NOP56 DCP1A ALPL POFUT4 SDHAF2
UQCRC1 BCKDHA SIPA1L3 PDIA4 TMCC2 SART3 DCAF11 VAMP2 LAS1L C1orf232 SETD7 PIP5K1C PDE6D CNTLN FRMD3 HROB RNF220 CCDC39 ZNF706 ZNF518A PTPRS NAP1L4 NFKB2 DLX6 ASMTL
FIBCD1 CDC37L1 ESCO2 PAPSS1 CTR9 PSEN1 TMEM186 CDCA8 RPS17 SMG1 KCTD5 UQCC2 MORN1 ALKBH4 RNF14 ILF2 TELO2 DMAC2L RTBDN PRIM1 EEF2K STOML2 TMEM150A PEX1 ANO10
LRRC24 SLC25A6 SETD4 LNPK UBALD1 REV1 CABIN1 MTFR2 CEBPG POFUT1 ATP1A1 MRPL55 RNF26 ATAD3B KIAA0319 RHOC NARS1 NEURL1B MAP3K14 FBXL14 JPT1 UBE2M RSRC1 POP4 NOL3
HADHB SLC49A4 MCM9 CYBC1 TACR1 MVB12A SYBU ARL4C STKLD1 DNAJC21 UBE3C ABCC3 FCGRT ANKRD33B SLC6A9 GNB1 PTPN4 HEXB SMYD5 NOC3L TM2D3 ARHGAP21 RTN4RL2 HNRNPA1 RECK
PRELID3B BTG1 CYP2R1 CRAMP1 C11orf91 DERL3 MPDU1 ZBTB37 CXCL2 SYNJ2 POLR2K USP8 PIERCE2 RPS3 HPS3 CCNY PPARD UNKL WDR48 MEPCE DDX19A RBM22 AZI2 NDUFS8 SINHCAF
DNAJC4 ZNF878 ASRGL1 ANKRA2 MRPL15 ZNF441 GTPBP1 PAK1IP1 RAPGEF1 PDCD6IP RFX3 SYK TCTA IRF2BP2 NOCT GFPT1 MRPL39 GAN FIP1L1 TTC17 EFHB SPESP1 TAFA2 BRAF AKR7A2
CCPG1 SKIC3 BUB3 ZNF782 CELF1 CCDC92 PLK1 DALRD3 CNPY3 RCOR3 B3GALT6 KLF11 HMGA1 NSMCE1 SWSAP1 CLTC SLC60A1 MKNK1 QTMAN GAPDH CREBL2 IL5RA POLN POC5 GRHL2
VKORC1 EEA1 ABCA3 CPSF4 PTPRF BCAT2 TTLL4 RNF216 MACC1 TRAPPC5 GIN1 GEN1 IER3 COMMD1 MSMP MMD STXBP1 HSF2BP DOCK3 GET4 NSUN7 GRHPR ODR4 RFLNA ZNF248
NSD2 COP1 DRAP1 FBXO4 EIF1B TUBB2A HNRNPUL1 GPBP1L1 FDXR PTDSS1 ZSCAN12 KRIT1 RER1 KIZ ATG10 ZNF280D EEF1E1 GET1 DMXL1 ATL3 UPK3A DMWD OARD1 GPALPP1 MAK16
PARP6 AIRIM ZNF658 MRPL1 UQCRH NOXA1 ZNG1A ZC3H14 ZFYVE19 MOB3A PRKAA1 NRP1 JAKMIP1 ENO1 DNAJC14 EGR3 SMS GSTO1 RAD9B ZNF354A EXO1 RUSC2 GZF1 XRRA1 PTPN21
GINS3 ENOPH1 IGLV1-47 CDIP1 PIAS3 NSFL1C SLC30A4 TMED3 MAMDC4 RAVER2 RHOQ MAPK8IP2 CUX1 CCM2 KIAA0825 ACTR6 HIGD1A STEAP1B PPEF1 LRATD2 ZNF821 IFT172 RBM17 RPA1 IL10RA
KAT6A NCAPG2 BDH1 RALBP1 DYNLL1 TAF1B GSTA4 THEM4 MTFR1 ECM1 METTL9 PRPF19 PAXIP1 ZNF749 EPB41L2 ARMC2 CD58 IGLV1-40 DUSP7 YY1 LSM2 FRAT1 TPH2 PPME1 PCYOX1
CEP295 FUCA2 SLC31A2 TMEM39B OPRL1 CENPN ANKHD1-EIF4EBP3 FXYD3 SLC39A9 NDUFV3 TAF9B ZNF25 CBLN3 NOP58 PAXX PPA1 SACK1G FAU CCDC51 PALB2 PHYKPL FTSJ3 MGA POLR3A ATP2B1
RPL41 AASDH GPRIN1 TSPAN17 EXT1 PROCA1 PNKD SNAPC4 ZC3H11A MACIR MACO1 APH1A LIN7B VEZF1 ADRM1 SRD5A3 GNA11 RAD51C SLC20A2 TP53RK ANKRD31 XBP1 ELF3 CARINH GLUL
KIF26A UFD1 C8orf88 SRGAP1 CAMK1 SEC14L5 ELAVL1 NEK4 RPS23 RFC5 FNDC3A CDK11B DOP1B ACYP1 DPP9 YWHAG UBP1 CEP85 HEXA RNF144B SEC62 AGFG2 NADK MKRN3 ASNSD1
LMBRD2 TLL2 ZNF699 SH2D4B UPK3BL1 SSBP2 TTI2 RBBP6 HEMK1 MRPS21 NDUFS3 ETS1 CEP164 ANKRD37 C16orf86 STX3 SCRIB PINX1 VPS45 STRBP NFE2L2 RNF19A TP53BP2 PROKR1 STRN
PIK3AP1 EIF3A CETN2 AASDHPPT NOL7 ABCC4 CCDC126 FGFR4 PICK1 RPS29 FNTA CDC27 SLC52A3 ARHGEF7 SPOP KLF5 DXO GSTZ1 DONSON SLC25A37 TAB1 CHSY3 KRTAP10-6 SCAF8 ELAVL3
HMGCR GBF1 PLSCR3 ATF6 CCNJL CAPZA2 XRCC1 DESI1 SLC25A51 CRKL EHD1 ARL4A MIS12 METTL8 MRNIP ITGB3BP TSPO ADAT1 SRXN1 TJP3 CHMP7 SKIC2 CCDC174 WASL SLC25A40
VASP NUPR1 B3GALT4 KLHL27 AP3M1 STMP1 ZFYVE27 PRKCQ RHOG TRMT112 SLC25A22 GEMIN2 MYO19 PDAP1 PLEKHJ1 IMP4 GOT1 CENPX MYORG DYRK2 SLC38A6 DNAJB5 H2AC21 FBH1 MFHAS1
GNE HENMT1 ARRDC4 RREB1 NDUFB11 KLF3 NMUR1 GPKOW SLC7A6OS FAM47E NMT2 ZNF837 DTYMK FBXO7 CLNS1A PDF MYLIP TMEM127 ZBTB18 CCDC59 ANKRD36B ZSCAN5A GTF3C4 GLE1 NECAB2
MROH8 CUTC MYCL C5orf47 ESYT2 PPP1R3E PATL2 PCGF2 QSER1 SLC27A3 BCL2 CSE1L ZNF649 LRRC28 LIPG ATAD5 FAM187A LAMTOR2 LRP6 DNAAF4 FYRD1 WRAP73 HOXA11 VBP1 GNAI3
RAB4A CCT2 MICAL1 HK1 TIMM10 FAABTP TBL1X DERL2 ACADM TASOR ZKSCAN2 MLXIPL ETV3 LITAFD MUC1 TAF8 LDHA MCOLN3 FLII ARID5A ZNF684 CAPG ADAMTS17 TAL1 TRIM33
SV2C KATNB1 PKD2 ITGAV ZNF367 LSM1 EMSY CSTPP1 SLC12A2 ITPR3 PRKAG2 SLMAP RCSD1 HMGB1 LNP1 ING5 STARD7 NELFE HOXC5 AMOTL1 CHAF1B BCL6B PREB NRF1 DDX39B
MYBL2 MED23 ISG20 SLC35A5 ADAM22 HARBI1 CDK12 RASGEF1B PLAG1 PRKCE CISD3 USP36 ATPAF2 KPNA4 LRRCC1 RNF168 B3GALNT2 MLEC CCDC82 TPST1 MRAP2 ATL1 TMX3 PIMREG RFC1
UBR4 P3H4 PHF6 LAPTM4A DAAM1 TULP3 PHF12 PCBP1 TIGD7 DYRK3 ATP5PF NDRG1 ASPNAT ZNF232 MAPDA ANKRD10 KCTD6 DDX10 STRADA ATP6V1D DCAF4 ALDH3A1 SNAPIN SETD1B RLIG1
NDUFS7 MARCHF3 RASSF7 ZBED8L NBN TSSC4 CLCN6 RITA1 ATP5IF1 TRIM56 POTEE CTNNAL1 INTS1 SPATS2L LNPEP GPC2 ATG16L1 SYN1 MYLK CORO7 PITPNB PRC1 PACRGL PLCXD1 ACSL3
UBE2F-SCLY RASD1 C11orf65 UXT CCDC102B SKP2 PGAP3 PLD6 BTG3 JMJD1C BRPF1 TNRC18 AGPAT1 CCNT2 MIEF2 TTC16 UBTF FGF1 RPL3 DLG2 GFI1B KHNYN CTNNB1 DYNLT2B DNAJC1
ARMC7 ATG2A DGKD GCDH PIP4P1 SACM1L IGLV9-49 HERC1 C2orf69 WBP2 MTHFSD LXN TRIM37 MYL12A BPHL ANTKMT SLC50A1 ANKRD62 ZNF770 STX12 CHDH ZNF527 ZCCHC12 AMMECR1 AXDND1
TFPT GALNT10 LBR CLASP1 MCTP2 SAC3D1 SFXN2 NDUFB1 DNLZ FAM185A POLR2A CNNM2 TRIM15 PSMD14 OR51D1 HGSNAT FOXL1 ATP6V1G2-DDX39B CATSPERE SERTAD3 ACHE YME1L1 NLGN2 CREB3L2 NFKBIL1
CDK5RAP1 SNRNP25 DRC10 ATP5MC2 PURB MMP11 MBTPS2 RAB18 SHCBP1 MXD1 LIPT1 ZNF431 NCOA4 NLRP4 PLXDC1 SDAD1 DDX27 ZNF843 TXNL4A ASCC3 FTO IK LACTB2 ADSS1 MAFG
BACH1 FYTTD1 ZBTB4 MPPE1 ARPC1A CCDC28A-AS1 PIN1 EZH1 SPCS2 PSMG3 METTL2B SLC25A19 RPAP2 SAXO2 POLDIP3 TRIM28 CKS1B PMP22 LRRC7 DPP7 RAB8A COX7B GORASP1 JUN MAN1C1
TUFT1 DARS1 PARK7 TNIP2 WSB1 GPC3 DBF4 CRNKL1 NBPF11 HINT1 PSMC5 IFT20 LRRC40 YPEL1 RPRD1A SPO11 MARK2 PPID COMMD10 PNKP ABI1 SEPSECS CIZ1 DIS3L ADARB1
ARAF TNPO2 ZNF766 RPS15A TKFC SPTA1 PSMA6 CGN FTSJ1 SEM1 PIGU TIGAR SND1 PAK1 TIFA SMARCD3 RPS12 RMDN1 THYN1 DDX60 YOD1 ITGA9 RTL8C ZNF148 CRELD1
YJU2B SF3B4 CSGALNACT2 POLR2G GPT2 TWF1 DPY30 STK11 MEMO1 FZD1 GABRR2 SYCP2 CCDC86 CKAP5 PEDS1 LASP1 IKZF2 MRPL10 F8 MED17 TSGA10 MRPS18B FBXO43 FUT4 CNOT6
WWOX WTAP GPATCH4 SDCBP2 SPINT2 SDE2 KMT2A MIX23 DNAI1 TRIM68 FMC1 DUSP16 SPDL1 RPUSD4 SARNP DDB2 ANO6 CIAO2A ZNF76 YLPM1 CCNB2 RIMOC1 SIPA1L1 EPHB4 NEK7
WNT2B SLC38A2 CEP44 SGSM3 LDOC1 MMUT AGRN CAPNS1 SMNDC1 ZNF790 EID2 TBP ZNF557 HTATSF1 ZNF668 METTL17 RMI1 ZNRF3 GAS2L1 MED30 CTPS1 TMCO1 CPED1 FAM117B F2RL3
KIAA1328 MAZ ZWINT KCTD11 C1orf174 NXT2 SMC1A SPG21 FAR1 XIAP CAMSAP1 GNB2 CARMIL1 GLCE USP32 TBCCD1 ACTL8 NCBP1 IFT140 CASP2 MTERF4 ABT1 KMT2D CUL9 APRT
TMEM201 BCL7C PIK3R3 FUNDC2 WDR35 PITPNM2 NFATC1 L3MBTL2 ANXA2 THAP7 TLE3 RPN2 LRR1 CCNL1 LTN1 UBE4B PRKCSH GGNBP2 ZNF57 ZNF709 COL16A1 ITGB8 CENPM PARP1 RIOK3
KIF21A SLC26A6 TNFRSF12A C1orf53 HELZ PHRF1 CEP290 SLC38A9 ARL2BP ZNF384 TSTD1 ZNF316 ZFAND2B RBBP5 NCOR1 CIPC PLD1 PPM1A CACNA1G PUS7L CWC15 UTP25 FAM151B SGK1 EIF4EBP2
TICRR ADAM9 LRRC59 NCAPH2 TP53BP1 DEPDC1B TIMM23B UBXN11 EDRF1 MCU AFG2A ATP10D DHRS13 TOLLIP PCGF6 TMEM185B GCAT PTHLH SURF2 CEBPE NRBP2 TMX1 BYSL BLOC1S5-TXNDC5 LIN52
CC2D1B VDAC2 LRRFIP2 C8G ZCCHC14 CCDC85B DBP ZNF214 VAMP4 IGLV5-52 IGFLR1 FBXO48 OSBP2 AFTPH GNPTG DEPDC7 IMMP2L TTL TCF3 TSNAX-DISC1 MARCHF8 SNTB2 FOXO3 MAK GFY
COQ4 TBC1D23 TNFRSF14 ICAM1 ZNF507 CNTRL ADCY1 TMEM70 CCDC66 COX18 JMJD8 ZNF729 BMS1 TSLIG3A RPEL1 RRM2 CPSF7 EXOC7 SEMA6C TPM3 ANKRD23 TRMT10C PIK3C2A CLCN2 PNPLA2
MTTP CNTFR GCSAML TNFAIP1 GTPBP6 WDR25 SRCAP PITPNM1 KIRREL3 HSPA1A DNMT3B AGPAT3 FCHO1 EIF5 APP FTCD SKIL MED31 RAP1GAP OCIAD1 ORMDL3 ATP6AP2 FANCL VEPH1 NGLY1
ZNF774 FAIM NOG WDR70 MGME1 ZNF510 HECTD3 IDH3A THOC6 SLAIN1 PSME3IP1 C17orf100 ZNF785 NCCRP1 ATRNL1 CREBRF POP7 ZNF526 GPR176 PACS2 TSFM CENPW CD2BP2 MOK SPC25
HSPA5 GRHL1 MAML3 ARF1 B3GAT3 ANKRD36 CZIB TBC1D8B POLD4 ARL8A ZNF253 RPSA INTS10 EMC7 ISG20L2 VDAC3 PDZD9 PCSK4 CIC SNRNP200 MLLT3 DICER1 HMOX1 MAP4K5 SLC75A1
SOX14 SMC3 EIF5B CDKL1 KSR1 NAMPT BAZ1B NCBP3 RPL21 POMGNT2 IFTAP LCA5 MYB TMEM62 PTCD2 UCP3 MMAB PGBD2 ANAPC2 VASN RARS2 ERF ABHD17B CSTF2T RAB6A
SRSF7 MAPK1 LNX2 TTC23 DYNC1I2 PEX26 KLHDC10 RWDD3 HILPDA BLM PUM1 MCM7 CALM2 YPEL5 ALDH6A1 BAG6 CCHCR1 TMSB15A PDS5B TRMT13 ABHD14B MOSPD2 ZNF517 DENND1C RASA3
TMEM256-PLSCR3 TIMM50 TBC1D30 ACAP2 PPAT ATP5ME EIF4G3 MTG1 TBL2 RBM26 DCPH1 FTL MEF2C NMT1 KIAA0513 FBL C10orf143 EED PPP1R3B MISP3 EMC2 GALNT14 PTGES3L SRP19 PRKAB1
CCT7 DOT1L DHX29 MCOLN1 KIF20A RPL10A TACO1 TMEM43 ST3GAL4 GOLT1B TBC1D31 TEX30 SRBD1 CLGN SNRNP27 STPG1 NPAT ZNF181 TMEM138 ZNF688 SMG5 MPC1 HJV CDC6 CACTIN
AATF POLH CNNM4 PPP1R16A WDR12 APBA1 KCTD14 COX6A1 ZFX HPS6 OTUD4 CLN5 FAN1 PANK1 CITED4 CMTR1 ARL4D ERH SMKR1 TMUB2 COX7A2L GDNF CLDN23 ZSWIM7 CEP126
PTPN7 FGF9 GTF2A2 AKAP8L CDK18 BMP8A FKBP1B ELOVL1 RIT1 PEX2 WDFY1 COG7 ENDOV STARD9 MKKS DARS2 SEC23IP REXO5 FSCN1 ANXA6 ZNF182 KIF18B MAP3K7 UBE2E2 GOLPH3
YTHDF3 ARL6 INO80B ERP29 NOXO1 ATXN2L DBNL DPH2 RPRD1B CHMP3 HADHA MTARC2 BEND6 TFRC PGRMC1 ASL RAD52 UCP2 RIMKLB TAOK1 FZR1 LRCH4 CTU2 RGS9BP RRP12
ZNF79 LRRC20 MCRIP1 SCAF11 GNPDA2 PPP4R3A CHIC2 NSUN4 ZNF714 RSL24D1 LIMA1 RUNX3 SCAMP4 SF3B3 ZNF106 AARSD1 C3orf38 MTRFR AIG1 GYG1 TZMP1 ITPKC SLFN11 YBX1 SIL1
RASL11B NAA40 PSTK NFYC TTC31 SZRD1 KCTD8 PAX8 ARSK FBXO8 CRYZL1 PRMT5 ZNF84 FANCI TRIM9 EHD4 NDUFC2-KCTD14 ELP3 MAD2L2 CSAD TNNI2 HES7 ZNF687 ZNF331 OXCT1
SPECC1 UQCR11 TCAIM TM9SF1 ZNF213 MAML1 RHOF CHCHD2 AKT1S1 SUPV3L1 ENSA OCEL1 DDHD2 DCAF7 SYNCRIP IFIT3 TMEM41B SPOPL RUNX1 PGAM1 SLC25A14 RUMY1 NEK10 USP37 SMOC1
PIDD1 TP53 NBPF9 APOO MTRR ARHGAP1 RECQL NFXL1 TUBGCP3 ZNF724 THAP5 PDP2 FCHSD2 CCDC88A NAT9 KNTC1 UBE3D HACD3 DGKZ TNKS PPIL6 BET1L CNPPD1 SANBR ZMPSTE24
ZFP62 FBXL13 UFSP1 GSDMD B9D1 TNFAIP3 TBX18 ATF2 ZC3H7A MCPH1 EPHB6 SHH CTDNEP1 GRK6 WHAMM LEMD3 YPEL3 COQ7 UGP2 CDC50A AP2A2 OLFML2B SEC31A MAP3K9 CDHR3
PDCD6 PHTF1 GSR ARF3 HDGFL3 PLAGL2 PROS1 SKA1 PNPLA8 PUSL1 COG6 CCT5 TTBK2 C9orf72 CREB3 SART1 KIAA1549 UBE2Q2 SLC11A2 CD82 TRIP12 TRAFD1 RAD51B SAMD5 INPP5B
KAZALD1 APMAP TRDMT1 RIPK1 HGH1 MX1 HAUS8 ZNF816 DGCR2 H2BC12 ZCWPW1 PARP16 TMTC1 ZSCAN29 ARID2 SRGAP2 ABCA5 EDF1 MYO15B LAMP1 FAM13A EIF2D NIPSNAP1 IARS1 GGH
NDOR1 ABCB9 HAUS2 MYL5 ARID3A DPM1 KDELR3 UBE2L3 ZNF260 C1orf21 TBCEL HSPA1B ZNF862 BLOC1S1 TSR2 FN3KRP DDX39A WDR17 CALR GSTCD ZNF558 ANKRD13A SLC1A5 CPNE7 PIF1
FICD ZCCHC17 EEF1A1 HMOX2 MORC3 PRKCI MECR THBS4 MSL3 RAB35 ZNF227 QTGAL POU3F2 MAGOHB LEPR UBXN2A LANCL2 CEP68 GLYR1 ERBIN QDPR ZNF514 PCLO WDR45B BCAP29
MIPEP C1orf74 NME3 STAT1 CYP20A1 ANKRD2 SPPL2B RADIL ANKRD17 TBL3 TTC19 NANP PKIA WDR31 ACADSB PRADC1 FBXW2 RAC3 ST3GAL3 ERAP1 PSMC3IP ZCCHC9 TRIM32 PLAAT1 CBX8
SETDB2 PKD1L2 AEBP2 IL40 NT5C IP6K1 NUP62 RAB3IP PTK6 CAPZA1 FLT3 GPR180 NEK2 LGALS1 SMC4 ATG13 HSPE1 SHPK RABAC1 SDHAF1 PREP AK2 GOLGA8B PDIK1L RAB23
BANP ZNF491 ZBBX USP7 MRPS16 MAN2A2 SURF4 S100A2 H2BC11 ZNF296 FBXL5 M6PR PRMT1 NBEAL2 ZBTB7A PEMT MAFF BTBD1 SURF6 ATL2 MTMR2 MAJIN MECOM RAD50 LZTFL1
RBM15 FSD1L DDB1 TMEM161B NHP2 INKA2 PIK3R4 BLOC1S2 BECN1 NDC80 NIPBL VPS16 FERRY3 CD37 GPAT4 ZNF92 NDUFB6 GADD45G NEMP2 DRC4 CCDC134 MCMBP NUP214 UBE2D3 TBCC
MRE11 AP2A1 RRP8 BLTP3B HDAC4 ILRUN RHCE TARS1 FOXH1 AP5B1 TAF1A STT3B CNTNAP2 ZNF652 ASB6 ZDHHC14 FERMT3 DNAH2 C8orf48 MLLT10 ARAP2 LARS1 UBFD1 PAK4 SP2
CNOT10 CCNF KIF23 PDIA5 SAP30BP TMEM230 ANXA5 BLTP2 NRIP1 SEMA3C NDUFA2 PLEKHA6 ULBP2 UIMC1 JOSD2 PTCH1 ERCC4 EPB41 POLR2E CYBRD1 ACSF3 EME1 NAA50 ERCC6L AMD1
C12orf76 CACNB3 CDC45 FAAP24 LPXN SIDT2 PKD2L2 TRAM2 TNNI3K PGAM5 MSANTD4 RNF139 RC3H2 APOLD1 BCL6 CFAP73 CMTM4 NUDT5 ANGEL1 SEC11C AK3 B4GALT6 REPIN1 PDE2A MKRN1
ENY2 PHF14 HAUS4 XPO4 GLUD1 ZNF432 ABL1 CBL ZNF416 EIF4A3 ZNF320 ABCF1 ZFYVE1 COMMD4 CSKMT ARGLU1 SMARCA4 KANTR FBXO42 KHSRP EMC6 MRPL17 ANKRD45 LSM14A HDAC1
BOD1 NOL11 C1QL1 SGF29 RGL2 CMC2 POLR1G TLCD1 POLR3D RGS9 TICAM2 TMEM109 NKTR TMEM161A VPS13D TAF10 UBIAD1 BMAL1 TARDBP IRF4 CTDP1 MLXIP DNAJB11 HMX2 SPAG7
OAZ1 GCN1 SRSF3 AP5M1 PMEL CPSF2 WDR5 TENT2 PYROXD1 AZU1 FHIT FKBP2 LARGE1 MICAL2 SIRT2 MRPS14 RRS1 TBC1D7 TTPAL WIZ POT1 DHRS12 PGS1 CCDC146 EXOSC2
ARL2-SNX15 ANAPC11 WBP11 FARP1 CTDSP1 ZNF345 SP4 NCR3LG1 CALR3 CNN2 UBE2Q1 MTHFR BAP1 DDX43 ITPKA SNRNP40 CCDC12 HMGN3 RAB10 SLC27A4 MAGT1 PITX3 PSMD13 PSMB1 UAP1
STK38L SLC66A1 DUSP23 TYK2 LRRC45 PHF10 RBM34 R3HCC1 VTI1A RNASEH1 LTBP4 EIF3B RPS14 COQ8B ISYNA1 GIPC2 TRA2B HNRNPL MTRF1L ESPL1 ZC2HC1C CPNE2 MED24 AARD DHX33
ZNF689 ZNF721 ADSL PYCR2 HNRNPA2B1 EXOG QTRT1 LATS1 LSM10 RPUSD3 RRN3 MRPL18 DBR1 MED8 LFNG ZNF160 PARP4 PRICKLE4 ARHGEF39 HNRNPM SELENOS HMGN4 ISY1 CEP89 CDK5R1
ZNF486 GNA12 SGSM2 CBR4 IER2 PIGO LDAF1 SBDS BRIP1 DCLRE1B ZNF599 ST7L ATP7B ZMYND8 DAZAP1 MEX3C CYTH2 NPW GANAB PPP1R12B PALS1 JAG2 RALGPS2 ATXN7L1 HBQ1
ZFP36L1 TNK1 PFN4 RAD54B MAT2A POP5 PPHLN1 CHMP1B PIP4K2B MAPK8IP3 ASB13 IGLJ5 MEGF9 ATP5F1A MIOS PLEKHH3 ZNF829 SUPT4H1 PSPH ANP32E HPGD ZNF784 IER3IP1 ATP6V0E2 ANKRD24
TRPM7 ORC2 POLI UROD REC114 AGGF1 STIL CRYBG3 ZBTB25 APBB1IP RHOA STAP2 MIS18BP1 SMIM15 DNAJC10 ARSI ADORA1 FUT9 ZFAT PIAS4 FADS1 PRR16 MED15 DDX31 HEATR5B
ATP2A3 ZNF497 RASSF8 ZDHHC9 VILL TRAP1 NTAN1 CD247 CTSL CMC1 SAXO6 ZDHHC4 GTF2H3 GALNT12 PSMD5 WDR93 FBXO15 KATNAL2 ZMYM3 UQCC1 CNGA4 GABPB1 NAE1 CCDC71L PDE4DIP
TRMO ANKAR AKR1B1 PGPEP1 CLIP1 MACROH2A1 EME2 PDE4D GADD45B SVOP C8orf76 THUMPD2 PRKCD RSAD2 DAB1 TMEM175 MDFI TMEM102 PLCD1 SLC35F6 ADISSP CRK CDC26 TTC27 ARMH3
FITM2 H2BC13 SCAF1 KCTD10 ZHX1-C8orf76 NRXN3 ORC5 STOM KIF1B PHIP ZNF519 ZW10 RAF1 USP14 PIGBOS1 MNT ZNF488 FN3K OLA1 CREB1 ZNF324 EFNB2 ORC1 DCUN1D4 ST7
ZC3H12A LDHB DDX21 FAM53C PIGV METTL18 EMC3 TGFBR2 ZFP90 RPS16 RNASEH2B VAC14 ABLIM1 PIK3IP1 HSPA13 TANGO2 TIGD1 ZBTB8B TEX15 THAP6 FOXRED2 GPBP1 HTRA2 TK2 CHCHD4
ARFIP1 TXNDC17 VARS1 PNMT NUDT6 ZC3H13 ABCD3 CHPF LOC102724159 GMPS GRK5 PRR11 ZNF860 OPA1 ZNF184 SLBP TOMM5 ARK2N YTHDF2 LEPROT VGF CTNNBL1 UBE2E3 CDC25A ARL3
CILK1 ULBP1 NRL HLTF WDR19 ACTL6B SCYL3 RPL35 TFDP2 CR1L TRMT1L CFAP54 PPOX ACAA1 CD274 NAPEPLD CROT RSRP1 BCAS3 USP2 MROH1 TSPAN1 KLHL20 ASAP2 RIOK2
MRPS31 ALS2 PRPS2 SPTAN1 AP1G1 RGS16 RAB27A UVRAG ZNF670-ZNF695 SLC2A8 JADE3 KMT2B ABCA2 STAT2 EVI5L PDZD2 NXT1 CCAR1 DHDH CASP10 COX15 GMPPB LTBP3 SGO2 TROAP
MAPK1IP1L SRSF2 PRPF38B GABPA APC GDAP1 CD300LG ADAM15 ZNF554 RPL39L HAVCR2 DNAJB9 TOM1L2 TUBGCP5 STARD6 ICA1L HSCB KIAA0319L HPS5 SDK1 MRPS12 MTCH2 IL18R1 EXOC1 PPP2R3C
OSBPL10 FBXO22 AGPAT2 BRD8 CCDC77 ANKFY1 NBR1 DYSF CDK16 NDUFV2 GPS2 STRN3 ELP4 ATRX CARMIL2 DHRS3 SECISBP2 USP21 SCAPER CLPX CHEK2 LTBP1 TUFM CFAP99 ENAH
PPFIA3 CPT1B TRIOBP SHC4 AKT3 EMP3 EEF1AKMT3 UGDH HOOK2 RPL32 PDSS2 RECQL4 AP3S2 CYLD UTP4 CBX1 BMP8B NOL10 CALHM6 ADPRHL1 TRIB1 HTATIP2 ARL14EPL DAGLB PSMB10
NRDC TRMT2B GTPBP8 C2CD3 HBS1L ELP2 MTHFD1 OBI1 PFKFB3 IL17RD CLTB MSH4 SUDS3 NR1D2 ENPP3 BRAT1 PRSS27 ZNF24 HSD11B1L BCL7B MGST3 HEXIM2 LMBR1L AJUBA ZNF250
ACVR2A RORA PAFAH1B1 TSTD3P SCD ARHGAP32 CHD1 PAOX RABGEF1 RPS10-NUDT3 BTN1A1 CFAP410 SCAMP2 MYEF2 GK5 GOLM2 ZFP91 SYS1-DBNDD2 HACL1 SMIM10 VPS13A ZBTB12 RPL26 ELOVL2 SZT2
SAP18 HEMK2 KPTN ACTN1 GATAD2A ETF1 EFNA1 CRTAP ZNF718 TEX22 MYL12B SRRM1 CBX7 TOM1 KIF13B ZNF546 EIF3M FRAT2 ECE2 SRCIN1 NSMF PSMD8 CCDC57 PTBP2 ITGAE
RPL27A DOCK4 NFKBIZ SRFBP1 WASHC3 RANBP9 PSMF1 GEMIN7 NUDCD1 CCNJ AKAP9 CCNK PAX1 CPSF1 NUBP1 ORC4 PON3 CFAP210 TONSL TNPO3 WDR20 TCF25 ZRSR2 SMIM14 ZNF34
VMP1 TOMM70 DESI2 SH3BGR VRK1 SMCR8 EPRS1 ERCC6L2 CKAP4 NEMF C18orf21 NALF1 INTS2 CCDC28B MMS19 SENP5 CYP51A1 PIGX GLG1 SETDB1 EHMT2 TRMT9B N4BP2 NIPA2 RDX
REXO1 SCRN2 ZNF483 RAB11FIP1 UBQLN4 TANC1 PPCDC IDI1 UBA1 MED7 PRKDC FSIP1 RFX7 XRCC6 TNFRSF21 SELENOI SEC16A MYDGF MTRNR2L8 SLC35A3 COG1 SLC35D4 ANKEF1 CENPH NETO2
KCNH2 PLEC CDK20 ZNF473 FAM91A1 ATP1B3 GPR137C PRPF38A OTUD3 ZNF207 DDIT3 UBN1 CRY1 XPO5 C12orf60 RAP1GDS1 PRPF31 C18orf32 LRRC58 MICOS10-NBL1 GINS1 CLDND2 SRM CBY1 TPMT
GPATCH11 SIRT1 WDR82 CCDC34 KIF18A SNRPC PTP4A1 AGMO MELK CCDC159 MMACHC FNTB CFAP161 SNRPD3 INTS4 L2HGDH ANKRD39 HERC4 CDIN1 SCYL2 BCKDK SYF2 PDZD11 STK36 CCSER1
ZNHIT6 USP51 TMEM115 LRRC71 COX8A MPHOSPH9 TMEM147 TCTN3 HSDL2 DENR AIP EIF2B1 UBE2I ATP5MF F2RL1 SLC25A21 KIF15 NACA CCDC163 MYL6 HMX3 CIP2A KDELR1 ZNF700 HOXB5
CDKN2A HDAC11 CSRP1 ZNF211 RRAGA DMAC2 GGCX WAS RAPGEF5 PRR3 PABPN1 LMAN2 NUP98 IFT80 IKZF3 GID8 ZDHHC23 CEP128 SP3 PTCD1 TCEA2 TTLL7 PLAUR FYN MARVELD1
PLEKHA1 NME1 ZNF619 ANKS6 CGGBP1 BEST1 TREX2 EIF2B2 LCN12 TRIB3 CENPC TM2D1 LARP1 OSBPL6 HEY2 SLF2 ATAD3A DLGAP5 ZSCAN9 CFAP20DC NFATC3 AP3S1 DHCR24 GTF2A1 TMEM266
ATF7IP HMGB2 FAM156A HIBCH PARP3 HNRNPLL PILRA NPR2 TAF3 ZNF568 NFX1 ASXL2 ANKRD27 TPX2 SF3B2 TLN1 MRTFA KREMEN1 CTSH GLI4 UPF3B RAB5B KCNJ2 ZNF292 HSPH1
FBXO27 LRP11 HTD2 PSRC1 PEX19 MXD4 ZNF385A SPTLC1 NDST2 MSH5 AKAP11 PRR12 MST1R C1orf50 NKIRAS2 TRAPPC8 TAF7 MPI NDUFS1 NUMB CPEB3 SET SLC17A5 HGS PXMP4
PPP6R1 GNB1L TRPC1 FMN1 PKP2 TRIM16 TRAPPC6A HNRNPH1 USP38 ATP5MC3 CHD8 PABPC1 TMEM164 IFT46 GULP1 RTCA ANAPC15 SLC35B3 MXD3 PINLYP MADCAM1 DHRSX HAMP FAM86B1 U2AF2
IL17D ANAPC10 METTL5 POMK LCP1 USP5 C19orf53 TUBGCP6 NES ELMOD3 METTL2A BRPF3 DDX3X EAPP IPO8 CRCP COG8 KRI1 TRA2A TWF2 PSORS1C1 MOB1A ARHGEF10 UQCC6 CSHL1
PIGF PDCD4 ZFAND5 FZD5 THADA CCNL2 TTC39A SCML1 SLC45A4 C9orf40 SNX4 APOE IL12A ANKRD9 ATOX1 MRPL42 KYAT3 SNRPB MAPK13 RAC1 RXYLT1 STRIP2 CEP192 MRM3 ACOT9
CCDC150 COA7 ATRIP COPS5 THBD KLHL23 RTRAF CADPS2 VRK2 HDAC10 PABPC4 SIN3A SLFN13 NEO1 PET117 LYRM2 IFT81 C3orf85 KRABD3 FUCA1 TSNAX MAGEA1 SOCS1 TRIP10 CBX4
EEF2 KCNB1 FOLR3 FBP1 HSPA6 RACK1 PUS1 RTEL1 CHD2 ZNF563 CEP152 ZBTB9 PRNP PPM1B SLC33A1 ANXA2R MIF4GD SNX3 ZNF200 ZNF93 IMPACT RAB32 MON1B ZBTB14 CCDC125
NEDD1 THSD8 SELENOM CCNT1 FGD6 NCK1 JUNB TTF1 PAPOLA BARX2 SH2D2A MED18 SNAP23 MEA1 MND1 CFAP43 HPCAL1 TMEM11 USP15 TRMT10A CALM3 COA4 MDC1 CTSC CCNH
KIAA0232 SLK TERF2 TARS2 KIAA2013 MID1IP1 ATOSA AP1M1 ATF7IP2 RPL7 PPP5D1P USP1 SAP130 ACP2 PRRC2C COX5A PPM1G CENPO PER1 MYCBP2 EIF2S1 SAMD10 DHX35 DCAF16 ATMIN
ENTPD2 LENG1 PTAR1 SHQ1 SNX30 PRR5L RWDD1 GUF1 NFIB MRPL58 ATF3 TRIM67 LPCAT4 MOCS3 IQCH XPO7 CAD STAU1 PES1 TM4SF1 NPR1 CKLF-CMTM1 TPBG H3-3A SERP1
MRPS28 EPB41L4B MAST2 TIMMDC1 COA3 KMT2E IRF6 STAG2 C6orf47 MEN1 NDUFAF3 ADIPOR2 SIK2 MATCAP1 PSMD9 LIME1 TMEM256 ACADS THBS3 RPL31 LSS ZC3H15 HNRNPC TIMM22 IRAK4
OPA3 DENND4C DEXI PABIR3 PIR TCF19 CSNK1A1 CNBP PMPCB SMG6 EMD CKAP2L RAB5IF IGLV6-57 MKRN2 TASOR2 POU2F1 ARHGAP33 EFTUD2 TOR4A PRF1 PPP1R37 ZBTB40 DCXR PNO1
VPS11 HSPA8 MAGI3 ADPRM NUDT2 CSTF3 GOLGA2 WDR83 MRPL32 FDPS TRIM7 PSMB3 BROX RRP15 ZNF484 UBL7 GEMIN6 SERAC1 PRKD3 MAP1A AAGAB ZNRD2 APTX PRDX6 C17orf75
POLD2 SLC35B1 C9orf43 NAP1L1 USP10 ADRA2B MDM2 RPS6KA1 UBE2V2 COPS4 BATF2 PSME4 KCP FAM89A GCLM WDR38 HADH C1QL4 PHLPP1 RNF115 PRRC2A LSM11 BIRC2 HNRNPA3 ARHGAP11A
NR4A1 KIAA1958 LEMD2 NFYA PGCKA1 PHLPP2 NT5M SLC30A5 DLC1 AKAP13 GLDC CADM2 MZT1 NABP1 OXA1L CFAP298-TCP10L BICD1 LUC7L3 BHLHE41 TMC1 SRRM5 ZNF841 SLC35E3 PGBD5 DNMBP
ERI1 TANGO6 NCAPH TTC12 TMPPE TEX38 RALGDS ELAC2 DEPDC1 ARHGEF17 SLC25A16 ZNF335 PIP4K2C RASA1 NMRK1 RBM33 ABHD5 C20orf202 SLC36A1 SESN1 DCLRE1C TBX3 PPP2R3B H2BC9 VCF1
GPHN KBTBD6 PI4K2A MAT1A ZNF800 SRPRA NFAT5 CTNNA1 CYB5D1 SAMM50 PABIR2 MTFR1L BRSK1 TADA1 SLC9B1 IMPA2 LRIG3 NUP37 DENND2B WDHD1 IL13RA1 NUCB1 WDCP PSME2 RAD51D
GOLGA8A HSP90AA1 RANBP3 RPS7 FBF1 VASH2 TDRD7 ZZEF1 MPV17 ABCA7 PMAIP1 MICAL3 KRCC1 DNAAF10 UBAP1 TXNDC12 ZNRF1 CAMKK1 RPS20 USP24 PDCL ALG13 CCDC24 PHC2 C5orf34
DEAF1 TXNDC11 FOXK1 PCF11 ASPSCR1 FOXP2 HDAC6 NOC4L SECISBP2L ZYX LAGE3 NDUFA12 ARHGEF38 SCAP AEN NUP58 FHIP1B TUSC3 MED14 CMSS1 DOHH NOA1 ZNF564 DZIP3 AP4M1
GRB7 LRTOMT CYB561 OXSR1 CSF3 KHDRBS1 SRGN GPR3 DUS2 PUS7 COPRS SREBF2 ZBTB21 CSNK2B GAREM2 NDUFS5 FEN1 TMED5 PLEKHA3 PTPN6 PPM1K SF1 SNAP47 MSANTD3 BFSP1
PTP4A3 MZT2A MPC2 SLC19A2 ZSCAN30 POLE JSRP1 ZFP91-CNTF OTUD7A RIBC2 GATC ECHDC2 ZNF692 ZNFX1 RFT1 DNAJB1 DERPC EARS2 PRPF4 C1orf159 CARNMT1 ATP1B1 RAPGEF6 SOX13 SLC35H1
IMMT GRPEL2 MED26 IKBKB FAM193B RFWD3 UACA IGLV1-51 PNPLA4 RSPH1 C16orf95 NAB2 CAB39L SLCO2B1 CDC42 C6orf52 TBC1D15 YBX2 CYREN MTCH1 SLC39A6 GK WBP1 ZNF511-PRAP1 GALNS
TBCB FOXK2 PEDS1-UBE2V1 SARS2 GTF2H1 MARCHF7 SLC16A7 DNAJC19 SLC2A4RG RUSC1 MYCN SAPCD2 PPP1R8 DMXL2 ZNF341 RAB33B PRDM4 SCCPDH ZNF239 RPL4 ANKLE1 SACK1D ZNF551 ENPP4 LYPD4
FGGY PPP2CA FAM199X ZNF85 DLGAP4 CST9 CHMP1A MAN2A1 DPYSL2 TRAPPC3 ARFGEF1 CNOT9 TPGS2 SRP14 NASP PCM1 TXLNA EFNA4 TTC7A HACD2 NIT1 ATF7-NPFF C19orf47 EP400 RPL11
MKS1 CHAMP1 ECHDC1 RCAN3 FAM117A NAF1 ARHGEF37 RPL8 ATP5MK SYMPK CADM4 TMEM38A IST1 RPS6KA5 PATL1 ST6GAL1 CABP1 FBXL8 SLC2A13 TOM1L1 FTH1 INTS14 KAT8 SPEN TSN
FAM222A ROGDI UBR7 DDX19B UTP15 ZDHHC12 TOMM7 C2orf15 RALY RANBP1 NUDCD2 COX10 NET1 HSF1 GNG5 DIP2A ZBTB5 RUVBL2 TINCR NOL12 TENT4B PNPO ING3 ATP5F1E ZNF581
HINT2 WDR76 ACACA UNG PKD1 KANSL2 STX18 SAXO1 RBMXL1 PDK3 MASP2 CENPS GGCT DDX24 BCORL1 GCC2 SWT1 DPH1 RNF44 MPND SGMS1 TAFAZZIN BORCS5 SGK3 AHDC1
PPP5C ARHGEF18 GOSR1 NRGN TGS1 CDC37 SYT5 ZFPM1 CD55 FAM111B PAAT CAPS2 PNRC2 PHPT1 CAPN15 ATXN1L GTF3C2 YARS1 PEX3 EFCAB5 C6orf141 TRIAP1 UPP2 TRMT6 STXBP5
DHDDS BAIAP2 NEURL2 DNAJC27 CIMIP6 EFNB1 PFKFB4 ARVCF GPR137 PABIR1 BSPRY UNC45A PURA CCDC194 SREK1IP1 CCDC171 RMC1 THUMPD3 ZBED4 ZNF430 PCMTD2 NIN RNPS1 C22orf46P ZMYM1
ARHGEF16 CNPY4 PRKCB FAM110A NUDC TNFAIP2 TRIM13 LRRC1 BCL2L11 WDTC1 MED9 KCNA3 SCAMP5 CERS6 SKI OAT ZDHHC5 TMEM160 INTS12 AP3D1 ZNF280C PAAF1 AFDN ALDOA TMEM67
C7orf25 CFAP61 STX10 TMEM18 ANAPC7 ID2 POLE3 DDX1 ESF1 SLC25A10 ZIC2 AIF1L BTBD3 RSU1 LIX1L ING4 DCLRE1A WWP1 PHF19 SFT2D3 EXOC3 TMEM9 G3BP1 SLC16A1 DNAJA3
